# SC-20022 (FANCD2)

Organism: Homo sapiens
Source: Harmonizome dataset NURSA Protein Complexes
Set type: protein complex
Association: protein-protein complex associations by identification of protein in complex recovered using IP-MS
Measurement: protein complex by immuno-precipitation followed by mass spectrometry

Genes (49):
ACACA ACTB ATP5F1B CCT8 CLTC DCD DDB1 DDX5 DOCK3 DSG1 EEF1A1 EEF1D EFTUD2 FANCD2 FHL3 FLNA GTF2I H2BC3 HCFC1 HNRNPU HSP90AB1 HSPA1A HSPA5 HSPA8 HSPB1
IARS1 IRAG2 LMNA MATR3 NPM1 NUCLEOLIN NUMA1 PARP1 PCBP1 POLR1C PRPF19 PTBP1 RARS1 RPL7 RUVBL1 RUVBL2 SFPQ SHROOM3 TARDBP TOP2A TUBA1C TUBB TUBB3 TUBB4B
